Disease: acute lymphoblastic leukemia
Species: Danio rerio
Database: Alliance of Genome Resources disease annotations
Description: A acute leukemia that is characterized by over production of lymphoblasts.
Identifier: DOID:9952
Synonyms: acute lymphoblastic leukaemia; acute lymphoblastic leukemia, adult; acute lymphoblastic leukemia, L1; acute lymphoblastic leukemia, L2; acute lymphoblastic leukemia, Philadelphia-positive; acute lymphocytic leukaemia
Parent terms: is a acute leukemia
Child terms with annotated genes: childhood acute lymphocytic leukemia (1); B-cell acute lymphoblastic leukemia (66); T-cell acute lymphoblastic leukemia (39); adult acute lymphocytic leukemia (3)
Evidence codes: IEA electronic annotation

Associated genes (158):
- tcn2: marker via orthology, IEA based on TCN2 (Hsa)
- eng (endoglin): marker via orthology, IEA based on ENG (Hsa)
- mhc1zea: implicated via orthology, IEA based on HFE (Hsa)
- tyms: implicated via orthology, IEA based on TYMS (Hsa)
- kdm6a: implicated via orthology, IEA based on KDM6A (Hsa)
- mhc2dgb (major histocompatibility complex class II DGB gene): implicated via orthology, IEA based on HLA-DQB1 (Hsa)
- cast: marker via orthology, IEA based on CAST (Hsa)
- aicda: marker via orthology, IEA based on AICDA (Hsa)
- gpib: marker via orthology, IEA based on GPI (Hsa)
- tm9sf2: marker via orthology, IEA based on TM9SF2 (Hsa)
- cyba: marker via orthology, IEA based on CYBA (Hsa)
- dpydb: implicated via orthology, IEA based on DPYD (Hsa)
- mhc1zca: implicated via orthology, IEA based on HFE (Hsa)
- mtr (5-methyltetrahydrofolate-homocysteine methyltransferase): implicated via orthology, IEA based on MTR (Hsa)
- pknox1.1: implicated via orthology, IEA based on CUP9 (Sce)
- hdac4 (histone deacetylase 4): marker via orthology, IEA based on HDAC4 (Hsa)
- zgc:123107: implicated via orthology, IEA based on HLA-DQA1 (Hsa)
- ptena: implicated via orthology, IEA based on Pten (Mmu)
- myca: marker via orthology, IEA based on MYC (Hsa)
- mhc2dcb: implicated via orthology, IEA based on HLA-DQB1 (Hsa)
- si:dkey-219e21.2: implicated via orthology, IEA based on MEFV (Hsa)
- tefb: implicated via orthology, IEA based on ces-2 (Cel)
- ercc1: implicated via orthology, IEA based on ERCC1 (Hsa)
- gstt1b: implicated via orthology, IEA based on GSTT1 (Hsa)
- cfb: implicated via orthology, IEA based on CFB (Hsa)
- bcl2l1: implicated via orthology, IEA based on BCL2L1 (Hsa)
- crebbpa: implicated via orthology, IEA based on CREBBP (Hsa)
- mhc1uba: implicated via orthology, IEA based on HFE (Hsa)
- tpmt.2: implicated via orthology, IEA based on TPMT (Hsa)
- fga (fibrinogen alpha chain): marker via orthology, IEA based on FGA (Hsa)
- ercc2 (ERCC excision repair 2, TFIIH core complex helicase subunit): implicated via orthology, IEA based on ERCC2 (Hsa)
- irf4b: implicated via orthology, IEA based on IRF4 (Hsa)
- tal2: implicated via orthology, IEA based on TAL2 (Hsa)
- hdac1: marker via orthology, IEA based on HDAC1 (Hsa)
- hlfa: implicated via orthology, IEA based on ces-2 (Cel)
- cyp1a: implicated via orthology, IEA based on CYP1A1 (Hsa)
- mhc1zda: implicated via orthology, IEA based on HFE (Hsa)
- abcb4 (ATP binding cassette subfamily B member 4): implicated via orthology, IEA based on ABCB1 (Hsa)
- mhc1uma: implicated via orthology, IEA based on HFE (Hsa)
- bfb: implicated via orthology, IEA based on CFB (Hsa)
- si:dkey-78a14.4: implicated via orthology, IEA based on NAT2 (Hsa)
- hmga2: implicated via orthology, IEA based on HMGA2 (Hsa)
- ezh2: implicated via orthology, IEA based on Ezh2 (Mmu)
- mhc2daa: implicated via orthology, IEA based on HLA-DQA1 (Hsa)
- si:ch211-114c12.5: implicated via orthology, IEA based on MEFV (Hsa)
- il10: marker via orthology, IEA based on IL10 (Hsa)
- zgc:153405 (zgc:153405): implicated via orthology, IEA based on H1-2 (Hsa)
- ifng1: implicated via orthology, IEA based on IFNG (Hsa)
- dbpa: implicated via orthology, IEA based on ces-2 (Cel)
- gstp1.1: implicated via orthology, IEA based on GSTP1 (Hsa)
- gfi1b: marker via orthology, IEA based on GFI1B (Hsa)
- smtla: implicated via orthology, IEA based on GH1 (Hsa)
- zgc:101040: implicated via orthology, IEA based on NAT2 (Hsa)
- xrcc1: implicated via orthology, IEA based on XRCC1 (Hsa)
- ptenb: implicated via orthology, IEA based on Pten (Mmu)
- irf4l: implicated via orthology, IEA based on IRF4 (Hsa)
- kdm3b: marker via orthology, IEA based on KDM3B (Hsa)
- cd79b: marker via orthology, IEA based on CD79B (Hsa)
- hk1: implicated via orthology, IEA based on HK1 (Hsa)
- f3a: marker via orthology, IEA based on F3 (Hsa)
- smtlb: implicated via orthology, IEA based on GH1 (Hsa)
- snrpe: marker via orthology, IEA based on SNRPE (Hsa)
- notch3: implicated via orthology, IEA based on Notch3 (Mmu)
- dntt: marker via orthology, IEA based on DNTT (Hsa)
- kdm6al (lysine (K)-specific demethylase 6A, like): implicated via orthology, IEA based on KDM6A (Hsa)
- ttc12: implicated via orthology, IEA based on TTC12 (Hsa)
- si:rp71-1f1.5: implicated via orthology, IEA based on NAT2 (Hsa)
- cyp3c3: implicated via orthology, IEA based on CYP3A5 (Hsa) | marker via orthology, IEA based on CYP3A5 (Hsa)
- mhc1zja: implicated via orthology, IEA based on HFE (Hsa)
- mhc2dbb: implicated via orthology, IEA based on HLA-DQB1 (Hsa)
- gbgt1l9: implicated via orthology, IEA based on ABO (Hsa)
- tpmt.1: implicated via orthology, IEA based on TPMT (Hsa)
- cfbl: implicated via orthology, IEA based on CFB (Hsa)
- pknox1.2: implicated via orthology, IEA based on CUP9 (Sce)
- cyp3a65: implicated via orthology, IEA based on CYP3A5 (Hsa) | marker via orthology, IEA based on CYP3A5 (Hsa)
- mhc2d8.45b1: implicated via orthology, IEA based on HLA-DQB1 (Hsa)
- ephx5 (epoxide hydrolase 5): implicated via orthology, IEA based on EPHX1 (Hsa)
- kras: implicated via orthology, IEA based on KRAS (Hsa)
- ikzf1: implicated via orthology, IEA based on IKZF1 (Hsa)
- baxb: implicated via orthology, IEA based on BAX (Hsa)
- cyp3c4: implicated via orthology, IEA based on CYP3A5 (Hsa) | marker via orthology, IEA based on CYP3A5 (Hsa)
- csf3a: implicated via orthology, IEA based on CSF3 (Hsa)
- gstp1.2: implicated via orthology, IEA based on GSTP1 (Hsa)
- im:7151449: marker via orthology, IEA based on CD46 (Hsa)
- nup214: implicated via orthology, IEA based on NUP214 (Hsa)
- gh1: implicated via orthology, IEA based on GH1 (Hsa)
- si:busm1-194e12.8: implicated via orthology, IEA based on HLA-DQA1 (Hsa)
- abcg2d: marker via orthology, IEA based on ABCG2 (Hsa)
- kdm2bb: marker via orthology, IEA based on KDM2B (Hsa)
- cdkn2: implicated via orthology, IEA based on CDKN2A (Hsa)
- cd86: marker via orthology, IEA based on CD86 (Hsa)
- abcc2: implicated via orthology, IEA based on ABCC2 (Hsa)
- cyp3c1 (cytochrome P450, family 3, subfamily c, polypeptide 1): implicated via orthology, IEA based on CYP3A5 (Hsa) | marker via orthology, IEA based on CYP3A5 (Hsa)
- lmo2: implicated via orthology, IEA based on Lmo2 (Mmu)
- f3b: marker via orthology, IEA based on F3 (Hsa)
- dpyda: implicated via orthology, IEA based on DPYD (Hsa)
- gstt1a: implicated via orthology, IEA based on GSTT1 (Hsa)
- kdm2ba: marker via orthology, IEA based on KDM2B (Hsa)
- cspg4: marker via orthology, IEA based on CSPG4 (Hsa)
- gnb1b: implicated via orthology, IEA based on GNB1 (Hsa)
- si:dkey-108k21.21 (si:dkey-108k21.21): implicated via orthology, IEA based on H1-2 (Hsa)
- meis3: implicated via orthology, IEA based on CUP9 (Sce)
- kmt2a: implicated via orthology, IEA based on Kmt2a (Mmu)
- bcl2a: marker via orthology, IEA based on BCL2 (Hsa)
- crebbpb: implicated via orthology, IEA based on CREBBP (Hsa)
- nras: implicated via orthology, IEA based on NRAS (Hsa)
- ccnd1: marker via orthology, IEA based on CCND1 (Hsa)
- nbn: implicated via orthology, IEA based on NBN (Hsa)
- gnb1a: implicated via orthology, IEA based on GNB1 (Hsa)
- hlfb: implicated via orthology, IEA based on ces-2 (Cel)
- bcl2b: marker via orthology, IEA based on BCL2 (Hsa)
- dhfr (dihydrofolate reductase): implicated via orthology, IEA based on DHFR (Hsa) | marker via orthology, IEA based on DHFR (Hsa)
- nqo1: implicated via orthology, IEA based on NQO1 (Hsa)
- zgc:153031 (zgc:153031): implicated via orthology, IEA based on DHFR (Hsa) | marker via orthology, IEA based on DHFR (Hsa)
- baxa: implicated via orthology, IEA based on BAX (Hsa)
- itpa: implicated via orthology, IEA based on ITPA (Hsa)
- cyp2y3: implicated via orthology, IEA based on CYP2B6 (Hsa)
- gpx1a: implicated via orthology, IEA based on GPX1 (Hsa)
- zgc:103601: implicated via orthology, IEA based on NAT2 (Hsa)
- ifng1r (interferon gamma related): implicated via orthology, IEA based on IFNG (Hsa)
- bcr: implicated via orthology, IEA based on BCR (Hsa)
- zgc:110425 (zgc:110425): implicated via orthology, IEA based on H1-2 (Hsa)
- pon1: implicated via orthology, IEA based on PON1 (Hsa)
- tert: marker via orthology, IEA based on TERT (Hsa)
- tefa: implicated via orthology, IEA based on ces-2 (Cel)
- mhc2dga: implicated via orthology, IEA based on HLA-DQA1 (Hsa)
- dnmt3aa (DNA methyltransferase 3 alpha a): implicated via orthology, IEA based on DNMT3A (Hsa)
- mycb: marker via orthology, IEA based on MYC (Hsa)
- gstm.2: implicated via orthology, IEA based on GSTM1 (Hsa)
- abcg2a: marker via orthology, IEA based on ABCG2 (Hsa)
- si:dkey-78a14.5 (si:dkey-78a14.5): implicated via orthology, IEA based on NAT2 (Hsa)
- gpx1b: implicated via orthology, IEA based on GPX1 (Hsa)
- tal1 (T-cell acute lymphocytic leukemia 1): implicated via orthology, IEA based on TAL1 (Hsa)
- gstm.1: implicated via orthology, IEA based on GSTM1 (Hsa)
- gpia: marker via orthology, IEA based on GPI (Hsa)
- irf4a: implicated via orthology, IEA based on IRF4 (Hsa)
- fas: marker via orthology, IEA based on FAS (Hsa)
- mtrr (5-methyltetrahydrofolate-homocysteine methyltransferase reductase): implicated via orthology, IEA based on MTRR (Hsa)
- gsr (glutathione-disulfide reductase): marker via orthology, IEA based on GSR (Hsa)
- histh1l1 (histone H1 like1): implicated via orthology, IEA based on H1-2 (Hsa)
- si:dkey-91m11.5: implicated via orthology, IEA based on BCR (Hsa)
- pax5: implicated via orthology, IEA based on PAX5 (Hsa)
- meis2a: implicated via orthology, IEA based on CUP9 (Sce)
- mhc2dab: implicated via orthology, IEA based on HLA-DQB1 (Hsa)
- pknox2: implicated via orthology, IEA based on CUP9 (Sce)
- dnmt3ab: implicated via orthology, IEA based on DNMT3A (Hsa)
- si:zfos-411a11.2: implicated via orthology, IEA based on CYP2B6 (Hsa)
- mthfr: implicated via orthology, IEA based on MTHFR (Hsa)
- gbgt1l1: implicated via orthology, IEA based on ABO (Hsa)
- mhc1zfa: implicated via orthology, IEA based on HFE (Hsa)
- meis1a: implicated via orthology, IEA based on CUP9 (Sce)
- csf3b: implicated via orthology, IEA based on CSF3 (Hsa)
- mhc1zba: implicated via orthology, IEA based on HFE (Hsa)
- zgc:194990: implicated via orthology, IEA based on MEFV (Hsa)
- ephx1: implicated via orthology, IEA based on EPHX1 (Hsa)
- meis1b: implicated via orthology, IEA based on CUP9 (Sce)
- si:ch73-54f23.4: implicated via orthology, IEA based on MEFV (Hsa)
- flt3: implicated via orthology, IEA based on FLT3 (Hsa)

Further genes annotated to more specific terms (69):
- ccdc50a (coiled-coil domain containing 50a)
- brd2a (bromodomain containing 2a)
- hlk
- zeb2a (zinc finger E-box binding homeobox 2a)
- btk (Bruton tyrosine kinase)
- otg
- notch1b (notch receptor 1b)
- rpl5b (ribosomal protein L5b)
- lyl1 (LYL1 basic helix-loop-helix family member)
- ccdc50b (coiled-coil domain containing 50b)
- zgc:56622 (zgc:56622)
- dnmt3bb.3 (DNA methyltransferase beta, tandem duplicate b.3)
- phf6 (PHD finger protein 6)
- cxcr4a (C-X-C motif chemokine receptor 4a)
- rpl5a (ribosomal protein L5a)
- apoeb (apolipoprotein Eb)
- cd40lg (CD40 ligand)
- foxp3a (forkhead box P3a)
- tfpia (tissue factor pathway inhibitor a)
- abl1 (ABL proto-oncogene 1, non-receptor tyrosine kinase)
- rpl11 (ribosomal protein L11)
- cd28 (CD28 molecule)
- bcl11ab (BCL11 transcription factor A b)
- ms4a17a.11 (membrane-spanning 4-domains, subfamily A, member 17A.11)
- notch1a (notch receptor 1a)
- myb (MYB proto-oncogene, transcription factor)
- si:ch211-241b2.5 (si:ch211-241b2.5)
- il6 (interleukin 6 (interferon, beta 2))
- gnas (GNAS complex locus)
- cntn2 (contactin 2)
- jak1 (Janus kinase 1)
- cd40 (CD40 molecule, TNF receptor superfamily member 5)
- tnfa (tumor necrosis factor a (TNF superfamily, member 2))
- stat5a (signal transducer and activator of transcription 5a)
- dnmt3bb.1 (DNA methyltransferase 3 beta, tandem duplicate b.1)
- thbd (thrombomodulin)
- apoea (apolipoprotein Ea)
- tnfsf13 (TNF superfamily member 13)
- tnfrsfa (tumor necrosis factor receptor superfamily, member a)
- rpl10 (ribosomal protein L10)
- tlx1 (T cell leukemia homeobox 1)
- stat5b (signal transducer and activator of transcription 5b)
- foxp3b (forkhead box P3b)
- zeb2b (zinc finger E-box binding homeobox 2b)
- cxcr4b (C-X-C motif chemokine receptor 4b)
- hmga1a (high mobility group AT-hook 1a)
- bcl11aa (BCL11 transcription factor A a)
- tp53 (tumor protein p53)
- brd2b (bromodomain containing 2b)
- pecam1b (platelet and endothelial cell adhesion molecule 1b)
- dnmt3bb.2 (DNA methyltransferase 3 beta, tandem duplicate b.2)
- hmga1b (high mobility group AT-hook 1b)
- f13a1a.1 (coagulation factor XIII A chain a, tandem duplicate 1)
- il1fma (interleukin-1 family member A)
- jak3 (Janus kinase 3 (a protein tyrosine kinase, leukocyte))
- dkc1 (dyskerin pseudouridine synthase 1)
- icam3 (intercellular adhesion molecule 3)
- dnmt3ba (DNA methyltransferase 3 beta, duplicate a)
- ctcf (CCCTC-binding factor (zinc finger protein))
- srk
- card11 (caspase recruitment domain family, member 11)
- f13a1b (coagulation factor XIII A chain b)
- cbl (Cbl proto-oncogene)
- pecam1a (platelet and endothelial cell adhesion molecule 1a)
- cd68 (CD68 molecule)
- pdgfra (platelet-derived growth factor receptor, alpha polypeptide)
- il1b (interleukin 1, beta)
- nup98 (nucleoporin 98 and 96 precursor)
- tnfb (tumor necrosis factor b (TNF superfamily, member 2))
